ZNF142 (zinc finger protein 142)
Homo sapiens, ChEA3 tissue library, muscle

Content: genes co-expressed with the factor in samples of this tissue

Co-expressed genes (300):
ZNF592, RPTOR, OBSCN, CECR2, KMT2D, RYR1, CASTOR2, TNRC6C, TRAPPC9, MAVS, ZNF423, SCN4A, ZXDC, C10orf71, TACC2, CACNA1S, SPEG, KANSL3, CLUH, GBF1, FAM193A, LRRC30, MAP4, MTMR3, UBAP1L,
STYXL2, MAU2, CAMSAP1, CAND2, TAF4, STAG3, FHIP1A, MLXIP, FLII, FYCO1, AGPAT3, ALPK3, CREBBP, MYO18A, NT5C1A, PTCD1, HMCN2, RXRA, NOS1, RGS9BP, FEM1A, EPS15L1, RPRD2, HERC2, MAST2,
USP19, SPTB, ZBTB40, SVIL, DGKZ, ATP2B2, MAPT, WNK2, CEP85, ITIH6, MEF2D, ZNF213, KCNJ11, DIP2C, SETBP1, ZNF710, UBE3B, KLHL33, FBXO31, ATG2A, DYSF, TPPP, ATP2A1, TMPRSS5, PPIP5K1,
CRY2, CASTOR3P, PER2, PNPLA7, ZBTB16, DAPK2, MLYCD, SRCAP, DNAAF5, ARHGEF10L, PHF2, MLLT6, MYPN, UBOX5, STIM1, ASPSCR1, EEF2K, STAT5B, MYO18B, FAM53B, NFATC1, ART1, NRAP, NFIC, RBM33,
PACS2, RPAP1, ATP1A2, OTUD7B, EEPD1, STAG3L3, CNNM3, RANBP10, RGP1, STK40, CAMK2B, KIF1C, ADCY2, SEMA6C, ASB16, CLCN1, UNKL, NPLOC4, NEURL1, IGHMBP2, CELSR2, ALDH1L1, MYOM2, MAPK12, COQ8A,
LARP4B, FOXJ2, INTS1, CLTCL1, KIAA1217, POLR3E, PIK3C2B, EZH1, LONRF2, SOX13, ZNF366, ZFYVE26, VPS4A, CARM1, CDK5RAP2, DENND4B, TOB2, TMEM94, ZZEF1, PPARGC1B, SEC14L1, TMEM201, RASA4, ANKRD39, HSPA2,
DOP1B, HOMER2, TADA2B, LIMCH1, GATAD2B, MKNK2, OGDH, PARVB, IQSEC1, RGMA, TTLL11, IPO13, SLC9A8, MYBPC2, NUDCD3, RP11-680G24.4, TFEB, SYNPO, PCNT, NEB, CAMK2A, GPATCH8, INSR, SHANK3, KBTBD12,
VAPB, RNF123, ZBTB47, PYGM, NEU3, TRAK1, SEMA4D, PFKFB1, PRDM2, GRIP2, PROB1, ZC3H4, IBA57, ZNRF1, AKAP1, PLA2G4C, DCAF8, CXCR6, STIMATE-MUSTN1, ACSS2, THRB, PER1, PLCD4, SATB1, CLASP1,
MN1, RERE, CEP68, CIPC, TRPV1, AMIGO1, EPHB1, ASB10, SMARCA2, AFF1, TRIM54, GYS1, MTUS1, TMCC1, MCM3AP, KAT6B, PPP6R2, SLC27A1, MTG2, KCNT1, RAPGEF3, POU6F1, PHKG1, STAG3L5P, PER3,
RP11-368J22.2, GPHN, RILPL1, MTOR, KIF1B, PADI2, TXLNB, LMTK2, ZFPM2, SBK1, PRMT7, CBX7, P2RY2, CNNM4, MYH14, MLIP, SMTNL1, KCNA7, USP13, RASA4B, CC2D1B, CMYA5, USP2, VWA7, TBC1D4,
SLC29A2, MVB12B, RALGAPA2, FLRT1, ASB2, PPARA, CH17-472G23.4, STAG3L2, NOP9, ACACB, KCNJ12, FBXW4, SH3RF2, JPH1, RNF157, SMTNL2, KDM2A, HTT, RORC, BICRAL, PCIF1, FBXO40, SLC36A2, AVIL, THRA,
CLCN4, DYRK1B, PACSIN3, BIN1, CLIP1, ARMH3, KLHL30, AF121897.4, MYADML2, MECP2, PRR12, NFE2L1, MADD, PKD1L1, TCAP, KLHL21, NUTM2G, PRKCQ, MYLK2, SLC20A2, WDTC1, IKBKB, ZHX2, SMYD4, DCAF5
